# increased histone H2A phosphorylation at G4 motif during vegetative growth

Organism: Schizosaccharomyces pombe
Source: PomBase single-locus phenotype annotations

A cellular process phenotype observed in the vegetative growth phase of the life cycle in which histone H2A phosphorylation occurs to a greater extent than normal in regions containing G-quartet (G4) motifs. All histone H2A phosphorylation may be affected, or phosphorylation of specific sites on histone H2A may be increased.

Genes whose perturbation gives this phenotype (1):
- pfh1 (DNA repair and recombination protein): pfh1+ (wild_type, Knockdown, Chromatin immunoprecipitation experiment) PMID:25471935

Identifier: FYPO:0005769
Synonyms: increased histone H2A phosphorylation at G-quadruplex during vegetative growth; increased histone H2A phosphorylation at G-quartet during vegetative growth
Parent terms: is a increased histone H2A phosphorylation during vegetative growth
